Organism: Mus musculus
Source: MSigDB 2026.2.Mm, GO biological process

Members (94):
Agt Apln App Ar Atoh8 Bmp2 Bmp4 Bmpr1a Ctcf Dicer1 Drosha Egfr Egr1 Ep300 Esr1 Ets1 Fos Fosl1 Foxo3 Gata2 Gata3 Gata4 Gata6 Gnl3 Hdac2
Hdac4 Hif1a Hras Il10 Il6 Jun Khsrp Klf4 Lin28b Mir3960 Mir744 Mrtfa Mrtfb Myb Myc Myocd Ncor1 Ncor2 Nfatc3 Nfatc4 Nfib Nfkb1 Ngfr Notch2 Notch3
Nr1h2 Nr2f1 Nr3c1 Olr1 Pax6 Pdgfb Pnpt1 Pou2f1 Ppara Ppard Pparg Prl Ptger3 Qki Rara Rc3h1 Rc3h2 Rela Rest Smad1 Smad3 Smad4 Smad6 Smarca4 Sox9
Spi1 Srebf1 Srebf2 Srf Stat3 Tead1 Tent2 Tert Tgfb1 Tgfb2 Tgfbr1 Tnf Trp53 Twist1 Wt1 Yy1 Zc3h12a Zfp512b Zswim8

Gene list: GOBP_REGULATION_OF_MIRNA_METABOLIC_PROCESS
regulation of miRNA metabolic process
Exact source: GO:2000628
